positive regulation of lymphocyte activation
Xenopus tropicalis, Gene Ontology annotations

Any process that activates or increases the frequency, rate or extent of lymphocyte activation.

Identifier: GO:0051251
Synonyms: up regulation of lymphocyte activation; up-regulation of lymphocyte activation; upregulation of lymphocyte activation
Parent terms: is a positive regulation of leukocyte activation; is a regulation of lymphocyte activation
Regulates: positively regulates lymphocyte activation
Child terms with annotated genes: lymphocyte costimulation (8); positive regulation of lymphocyte differentiation (4); positive regulation of lymphocyte proliferation (12); positive regulation of T cell activation (22); positive regulation of B cell activation (7)
Aspect: biological process
Evidence codes: IEA electronic annotation

Genes annotated directly (1):
- bcl6 (BCL6, transcription repressor): acts upstream of or within, IEA

Further genes annotated to more specific terms (29):
ambra1, cd80, cd86, cyrib, dock8, gpr183.2, hhla2, hmces, hspd1, hsph1, icos, igf2, igf3, inpp5d, klhl25, LOC100489320, LOC100496873, LOC101731191, LOC105948244, LOC108645255, mhc2-daa, mhc2-dab, mhc2-dcb, mhc2-dma, pdcd1lg2,
ppp2r3c, sash3, tnfsf13, tp53bp1
